positive regulation of endothelial cell chemotaxis by VEGF-activated vascular endothelial growth factor receptor signaling pathway
Homo sapiens, miEAA, miRPathDB GO Biological process mature

microRNAs (5):
hsa-miR-200c-3p, hsa-miR-200b-3p, hsa-miR-296-5p, hsa-miR-199a-3p, hsa-miR-378a-3p
